central canal
Danio rerio, Alliance of Genome Resources curated wild-type expression

Spinal cord structure that is part of the ventricular system and is filled with cerebral-spinal fluid and runs the length of the spinal cord.

Identifier: ZFA:0000938
Synonyms: canalis centralis; neural lumen
Parent terms: is a anatomical entity; is a multi-tissue structure; part of spinal cord; part of ventricular system
Child terms with annotated genes: Reissner's fiber (2)
Aspect: zebrafish anatomy

Genes expressed here (17):
- arl13b (ARF like GTPase 13B): (Hatching:Long-pec, immunohistochemistry) PMID:19906870
- cc2d1a (coiled-coil and C2 domain containing 1A): (Pharyngula:Prim-5, RNA in situ) PMID:33196317
- ccn2a (cellular communication network factor 2a): (Pharyngula:Prim-25, RNA in situ); (Hatching:Long-pec, RNA in situ)
- cep290 (centrosomal protein 290): (Larval:Protruding-mouth, immunohistochemistry) PMID:34155518
- cep70 (centrosomal protein 70): (Pharyngula:Prim-5, immunohistochemistry) PMID:19254375
- clu (clusterin): (Hatching:Long-pec, RNA in situ); (Pharyngula:Prim-25, RNA in situ); 2 more
- kcnb1 (potassium voltage-gated channel subfamily B member 1): (Pharyngula:Prim-5, RNA in situ) PMID:27729411
- kcng4b (potassium voltage-gated channel modifier subfamily G member 4b): (Pharyngula:Prim-15, RNA in situ) PMID:27729411; (Pharyngula:Prim-5, RNA in situ) PMID:27729411
- pak2b (p21 protein (Cdc42/Rac)-activated kinase 2b): (Pharyngula:High-pec, RNA in situ) PMID:17573532
- pkd2l1 (polycystic kidney disease 2-like 1): (Pharyngula:Prim-5, RNA in situ) PMID:24834029; (Pharyngula:Prim-5, RNA in situ) PMID:36453722
- s100b (S100 calcium binding protein, beta (neural)): (Larval:Protruding-mouth, RNA in situ); (Pharyngula:Prim-25, RNA in situ); 1 more
- sema4d (sema domain, immunoglobulin domain (Ig), transmembrane domain (TM) and short cytoplasmic domain, (semaphorin) 4D): (Adult, RNA in situ) PMID:28347780; (Adult, immunohistochemistry) PMID:28347780
- septin15 (septin 15): (Larval:Protruding-mouth, immunohistochemistry) PMID:24496452
- tln1 (talin 1): (Larval:Protruding-mouth, RNA in situ) PMID:26310270
- urp1 (urotensin-related peptide 1): (Pharyngula:Prim-5, RNA in situ) PMID:36453722; (Adult, RNA in situ) PMID:25781313
- urp2 (urotensin II-related peptide): (Pharyngula:Prim-5, RNA in situ) PMID:36453722
- wu:fq39c09: (Hatching:Long-pec, RNA in situ); (Larval:Protruding-mouth, RNA in situ); 1 more

Further genes annotated to more specific terms (2):
spon1a sspo
